GO term: negative regulation of superoxide anion generation
Species: Mus musculus
Database: Gene Ontology annotations
Description: Any process that stops, prevents, or reduces the frequency, rate or extent of enzymatic generation of superoxide by a cell.
Identifier: GO:0032929
Synonyms: down regulation of superoxide release; down-regulation of superoxide release; downregulation of superoxide release; negative regulation of superoxide release
Parent terms: is a regulation of superoxide anion generation; is a negative regulation of reactive oxygen species metabolic process
Regulates: negatively regulates superoxide anion generation
Aspect: biological process
Evidence codes: IDA direct assay; IMP mutant phenotype; ISO sequence orthology

Genes annotated directly (4):
- Akt1 (Akt serine/threonine kinase 1): involved in, ISO
- Pon3 (paraoxonase 3): involved in, IDA PMID:22441669
- Acp5 (acid phosphatase 5, tartrate resistant): acts upstream of or within, IMP (negatively regulates superoxide anion generation) PMID:11168643
- Crp (C-reactive protein, pentraxin-related): involved in, ISO
